# Decreased circulating thyroxine-binding globulin concentration

Organism: Homo sapiens
Source: Human Phenotype Ontology gene annotations

The concentration of thyroxine-binding globulin in the blood circulation is below the lower limit of normal.

Genes with this phenotype in their diseases (1):
- PMM2 (phosphomannomutase 2): PMM2-CDG (ORPHA:79318, occasional)

Identifier: HP:0034591
Synonyms: Decreased thyroxine-binding globulin concentration; Decreased thyroxine-binding globulin level; Decreased thyroxine-binding globulin level in blood; Reduced thyroxin-binding globulin; Reduced thyroxine-binding globulin concentration; Reduced thyroxine-binding globulin level
Parent terms: is a Abnormal circulating thyroxine-binding globulin concentration
